GOLGA6A (Homo sapiens): relations recorded in curated interaction databases

GOLGA6A interacts with AIRIM (IntAct/BioGRID) [PMID 32296183]; ARHGAP9 (IntAct/BioGRID) [PMID 32296183]; BAG5 (IntAct/BioGRID) [PMID 32296183]; CBY2 (IntAct/BioGRID) [PMID 32296183]; CCDC187 (BioGRID) [PMID 32296183]; CDC7 (IntAct/BioGRID) [PMID 32296183]; CUL3 (BioGRID) [PMID 35563538]; DEF6 (IntAct/BioGRID) [PMID 32296183]; DUSP29 (IntAct/BioGRID) [PMID 32296183]; ELOA (IntAct/BioGRID) [PMID 32296183]; ENKD1 (IntAct/BioGRID) [PMID 32296183]; FAM161B (IntAct/BioGRID) [PMID 32296183]; FHL2 (IntAct/BioGRID) [PMID 32296183]; GADD45GIP1 (IntAct/BioGRID) [PMID 32296183]; GFAP (BioGRID) [PMID 33961781]; HOXB5 (IntAct/BioGRID) [PMID 32296183]; IKZF3 (IntAct/BioGRID) [PMID 32296183]; KANK2 (IntAct/BioGRID) [PMID 32296183]; KCTD9 (IntAct/BioGRID) [PMID 32296183, 33961781]; KDM1A (IntAct/BioGRID) [PMID 32296183]; KIF9 (IntAct/BioGRID) [PMID 32296183]; KLHL38 (IntAct/BioGRID) [PMID 32296183]; MAPK9 (IntAct/BioGRID) [PMID 32296183]; MKRN3 (IntAct/BioGRID) [PMID 32296183]; MORF4L1 (IntAct/BioGRID) [PMID 32296183].
GOLGA6A interacts with MOS (IntAct/BioGRID) [PMID 32296183]; MRPL38 (IntAct/BioGRID) [PMID 32296183]; MSANTD4 (BioGRID) [PMID 33961781]; MYOZ1 (IntAct/BioGRID) [PMID 32296183]; MYOZ3 (IntAct/BioGRID) [PMID 32296183]; NEBL (IntAct/BioGRID) [PMID 32296183]; PCM1 (BioGRID) [PMID 33961781]; PML (IntAct/BioGRID) [PMID 26496610]; POLR1C (IntAct/BioGRID) [PMID 32296183]; PPP2R1A (IntAct/BioGRID) [PMID 32296183]; PRKAA2 (IntAct/BioGRID) [PMID 32296183]; PSMA1 (IntAct/BioGRID) [PMID 32296183]; RET (BioGRID) [PMID 33961781]; SPATC1L (IntAct/BioGRID) [PMID 32296183]; STRN (BioGRID) [PMID 33961781]; STRN3 (BioGRID) [PMID 33961781]; STRN4 (BioGRID) [PMID 33961781]; SYT17 (IntAct/BioGRID) [PMID 32296183]; TRAF4 (IntAct/BioGRID) [PMID 32296183]; TRAPPC6A (IntAct/BioGRID) [PMID 32296183]; TSGA10IP (IntAct/BioGRID) [PMID 32296183]; TTC5 (IntAct/BioGRID) [PMID 32296183]; TXLNA (IntAct/BioGRID) [PMID 32296183]; USP15 (IntAct/BioGRID) [PMID 32296183]; USP2 (IntAct/BioGRID) [PMID 32296183].
GOLGA6A interacts with UTP14C (IntAct/BioGRID) [PMID 32296183]; YJU2 (IntAct/BioGRID) [PMID 32296183]; ZC2HC1C (IntAct/BioGRID) [PMID 32296183].